carbon-sulfur lyase activity
Candida albicans SC5314, Gene Ontology annotations

Catalysis of the elimination of hydrogen sulfide or substituted H2S.

Identifier: GO:0016846
Synonyms: carbon-sulphur lyase activity
Parent terms: is a lyase activity
Child terms with annotated genes: cystathionine gamma-lyase activity (2); holocytochrome-c synthase activity (2); hercynylcysteine sulfoxide lyase activity (ergothioneine-forming) (1)
Aspect: molecular function
Evidence codes: IBA biological aspect of ancestor

Genes annotated directly (2):
- CAALFM_C200390CA (cystathionine beta-lyase): enables, IBA
- CAALFM_CR09010CA (putative cystathionine beta-lyase): enables, IBA

Further genes annotated to more specific terms (5):
CAALFM_C102970WA, CYC3, CYS3, CYT2, SPL1
